Organism: Mus musculus
Source: miEAA, miRWalk GO mature

microRNAs (43):
mmu-let-7b, mmu-let-7b-5p, mmu-miR-101a-3p, mmu-miR-122-5p, mmu-miR-124-3p, mmu-mir-132, mmu-miR-132-3p, mmu-miR-133a-3p, mmu-miR-133a-5p, mmu-miR-136-5p, mmu-miR-149-5p, mmu-miR-155-5p, mmu-miR-15a-5p, mmu-miR-16-5p, mmu-miR-17-5p, mmu-miR-181a-1-3p, mmu-miR-181a-5p, mmu-miR-190a-5p, mmu-miR-195a-5p, mmu-miR-1a-3p, mmu-miR-210-3p, mmu-miR-223-3p, mmu-miR-24-3p, mmu-miR-26a-5p, mmu-miR-26b-5p,
mmu-miR-297a-5p, mmu-miR-301b-3p, mmu-miR-30e-5p, mmu-miR-31-5p, mmu-miR-324-3p, mmu-miR-340-5p, mmu-miR-34a-5p, mmu-miR-34c-5p, mmu-miR-362-5p, mmu-miR-375-3p, mmu-miR-425-5p, mmu-miR-449a-5p, mmu-miR-497a-5p, mmu-miR-503-5p, mmu-miR-541-5p, mmu-miR-709, mmu-miR-7b-5p, mmu-miR-9-5p

microRNA set: GO0030307 positive regulation of cell growth
